Organism: Homo sapiens
Source: Enrichr library PFOCR Pathways 2023
Set type: genes read from a pathway figure of a published paper
Resource: https://pfocr.wikipathways.org/

Genes (9):
PCYT2, GNPAT, AGPS, PC, AGPAT2, SMPD4, CHKA, PCX, ETNK2

Gene set: PMC4928052 F3
Study: PMC4928052
